Organism: Homo sapiens
Source: KEA3, GTEx.coexp library
Content: genes co-expressed with the kinase across GTEx samples

Co-expressed genes (299):
ABR, ACTA2, ACTG2, ACTN1, ACTR1A, ADARB1, ADD1, ADGRL3, AGAP1, AJM1, AKT3, ALDH1B1, AMIGO1, ARHGEF17, ARHGEF25, ARMC1, ATL1, ATP2B4, ATXN1, BAG2, BCL2L2, BCL7B, BEND5, BMERB1, BMPR1A,
BOLA3-DT, BTC, C12orf43, C1orf216, C3orf70, C3orf80, CAB39L, CABP1, CACNA1C, CACNA1H, CACNB2, CALD1, CBX6, CBX7, CC2D2A, CCDC92, CD27-AS1, CDC42BPA, CDS2, CHIC1, CHRM3, CKB, CLIP3, CNN1, COL24A1,
COX20, CRYZL1, CSPG4, CSRP1, CTIF, CZIB, DACT3, DCLK2, DIP2C, DIPK1A, DIXDC1, DMPK, DMWD, DNAAF9, DNAJB5, DPYSL3, DSTN, DYNLRB1, EHBP1L1, EID1, EML1, ENTREP3, EPHA7, FAM149A, FAM168A,
FAM168B, FAM20B, FAXC, FBXL2, FBXL22, FERMT2, FLNA, FOXF2, FOXP2, FXYD6, FZD3, GARNL3, GNAQ, GNAZ, GPR21, GPR26, GUCY1A1, GUCY1B1, H2AZ2, HCFC1R1, HEPH, HLF, HPSE2, HTR2A, IGSF9B,
ILK, INAFM2, INPP5A, IQSEC1, IRAG1, ITGA9-AS1, ITPK1, ITPR1, JAZF1, JPH2, KANK2, KCNB1, KCNB2, KCNMA1, KCNMB1, KCNQ4, KIAA0408, KLHL23, KLHL26, KLHL42, LIMS2, LINC01278, LMO3, LMO4, LMOD1,
LOH12CR2, LPP, LRCH2, LSM11, MAGI2, MANBAL, MAP1A, MARF1, MARK1, MBD5, MBNL1-AS1, METTL24, MIR497HG, MMP16, MOAP1, MOB2, MRGPRD, MRGPRF, MRGPRF-AS1, MSRB3, MXI1, MYH11, MYL9, MYLK, MYOCD,
NACC2, NCALD, NCS1, NECAB1, NEGR1, NEXMIF, NGRN, NIBAN1, NLGN1, NPTN, NT5DC3, NUDCD3, NXPH3, OR13J1, PALLD, PART1, PCDH7, PCDHB10, PCSK7, PDE5A, PDLIM7, PDZRN3, PDZRN4, PELI3, PFN2,
PGBD1, PGM5, PIP4P2, PJA2, PLA2G2C, PLCB1, PLEKHO1, PNCK, PNMA1, POU6F1, PPP1CB, PPP1R12A, PPP1R12B, PPP1R14A, PPP3CB, PRDM11, PRDM8, PRICKLE2, PRKAR1B, PRMT2, PRNP, PRUNE2, PTBP2, PTCHD1, PYGB,
RAB23, RAB31, RAB6B, RAB9B, RAMP1, RAP1A, RASL12, RASSF3, RBPMS, RBSN, RCAN2, REEP1, RIMS3, RNF11, RNF216-IT1, RORB, RPRD1A, RPS6KC1, RPTOR, RSPO2, RUSC2, RYR3, SAP30L, SATB1, SELENOM,
SELENOW, SERGEF, SERTAD4-AS1, SETD1B, SGTB, SH3BGRL, SHISAL1, SLC26A10P, SLC45A1, SLITRK3, SLMAP, SMTN, SNPH, SNX15, SNX27, SOBP, SORBS1, SPEG, SPIN2B, SPOP, SPRYD3, SRF, SSBP3, ST8SIA1, SVIL,
SYNM, SYNPO2, TACR2, TAF9B, TAGLN, TBC1D1, TECPR2, TES, TGFB1I1, THRB, TLN1, TMEM240, TMEM252, TMEM35A, TMEM47, TMEM74, TNFSF12, TNS1, TOR1AIP1, TOX, TPM2, TPRG1L, TRMT61A, TSPAN2, TSPYL3,
TTC7B, TTLL7, UBE2L3, UBE2V2, VAMP1, VCL, VPS45, WFDC1, YWHAH, ZBTB4, ZC3H12B, ZC4H2, ZCCHC18, ZEB1, ZER1, ZFYVE21, ZHX3, ZMYND11, ZNF25, ZNF358, ZNF425, ZNF48, ZNF835, ZNF853

Kinase: CAMK2G (calcium/calmodulin dependent protein kinase II gamma)
